# ribonuclease MRP activity

Organism: Homo sapiens
Source: Gene Ontology annotations
Aspect: molecular function
Evidence codes: IBA biological aspect of ancestor; IEA electronic annotation; NAS non-traceable author statement

Catalysis of the site-specific cleavage of RNA by a catalytic RNA-mediated mechanism; substrates include the A3 site in the ITS1 of pre-rRNA.

Genes annotated directly (2):
- RPP40 (ribonuclease P/MRP subunit p40): contributes to, IBA
- RMRP (RNA component of mitochondrial RNA processing endoribonuclease): enables, IEA

Complexes and other annotated entities (9):
- LHRI_LNC1489.1: enables, IEA
- miscellaneous RNA: enables, IEA
- non-protein coding lnc-ARHGEF39-1:3: enables, IEA
- non-protein coding lnc-IFT74-10:1: enables, IEA
- novel transcript: enables, IEA
- partial RNA component of mitochondrial RNA processing endoribonuclease: enables, IEA
- Ribonuclease MRP complex: enables, NAS PMID:16723659
- RNA component of NAase MRP: enables, IEA
- RNase MRP RNA component: enables, IEA

Identifier: GO:0000171
Synonyms: RNase MRP
Parent terms: is a RNA endonuclease activity; is a hydrolase activity, acting on ester bonds
